Fam228b
Mus musculus, miEAA, miRTarBase mature

microRNAs (2):
- mmu-miR-329-3p
- mmu-miR-362-3p
